crossover junction DNA endonuclease activity
Escherichia coli K-12, Gene Ontology annotations

Catalysis of the endonucleolytic cleavage at a junction such as a reciprocal single-stranded crossover between two homologous DNA duplexes (Holliday junction).

Identifier: GO:0008821
Synonyms: crossover junction endodeoxyribonuclease activity; crossover junction endoribonuclease activity; endodeoxyribonuclease RUS activity
Parent terms: is a DNA endonuclease activity, producing 3'-phosphomonoesters
Aspect: molecular function
Evidence codes: EXP inferred from experiment; IDA direct assay; IEA electronic annotation; IMP mutant phenotype

Genes annotated directly (3):
- cas1 (multifunctional nuclease Cas1): enables, IDA PMID:21219465
- rusA (crossover junction endodeoxyribonuclease RusA): enables, IDA PMID:7813450; IEA
- ruvC (crossover junction endodeoxyribonuclease RuvC): enables, EXP PMID:10471285; IDA PMID:1661673; IMP PMID:1829835; EXP PMID:36000732; 7 more

Complexes and other annotated entities (1):
- RuvABC Holliday junction resolvase complex: enables, IDA PMID:9637927
